Organism: Canis lupus familiaris
Source: Gene Ontology annotations
Aspect: molecular function
Evidence codes: IEA electronic annotation

Genes annotated directly (1):
- BPHL (biphenyl hydrolase like): enables, IEA

GO term: alpha-amino-acid esterase activity
Catalysis of the reaction: an alpha-amino acid ester + H2O = an alpha-amino acid + an alcohol.
Identifier: GO:0047658
Synonyms: a-amino-acid esterase activity
Parent terms: is a carboxylic ester hydrolase activity
